Organism: Drosophila melanogaster
Source: Gene Ontology annotations
Aspect: biological process
Evidence codes: IBA biological aspect of ancestor

Genes annotated directly: involved in, IBA (6):
Rrp4, Rrp40, Rrp42, Rrp45, Rrp6, Zcchc7

GO term: TRAMP-dependent tRNA surveillance pathway
A nuclear tRNA surveillance pathway, dependent on the TRAMP exosome adaptor and the nuclear exosome.
Identifier: GO:0071038
Parent terms: is a nuclear RNA surveillance; is a tRNA surveillance
